Organism: Homo sapiens
Source: miEAA, miRPathDB GO Biological process mature

microRNAs (1):
hsa-miR-23b-3p

microRNA set: sperm-egg recognition
